# Polypoidal Choroidal Vasculopathy

Organism: Homo sapiens
Source: Rat Genome Database disease ontology annotations
Evidence codes: IAGP association of genotype and phenotype; IEP expression pattern; IMP mutant phenotype

A slow-growing, complex form of choroidal neovascularization which eventually causes subretinal hemorrhage and pigment epithelial detachment.

Genes annotated directly (9):
- C2 (complement C2): susceptibility, IAGP PMID:22232432
- CFB (complement factor B): susceptibility, IAGP PMID:22232432
- CFH (complement factor H): susceptibility, IAGP PMID:18515590
- CRP (C-reactive protein): IEP PMID:17400294
- ELN (elastin): susceptibility, IAGP PMID:18326737
- HTRA1 (HtrA serine peptidase 1): IMP PMID:21844367 | susceptibility, IAGP PMID:23326481
- MMP2 (matrix metallopeptidase 2): IEP PMID:23559867
- MMP9 (matrix metallopeptidase 9): IEP PMID:23559867
- VEGFA (vascular endothelial growth factor A): susceptibility, IAGP PMID:22307775

Shown not to apply (2):
- ELN : no association, IAGP PMID:21391811
- CFH : no association, IAGP PMID:18515590

Identifier: DOID:9008537
Synonyms: idiopathic polypoidal choroidal vasculopathy; IPCV; PCV; polypoidal choroidal neovascularization; polypoidal CNV
Parent terms: is a Choroidal Neovascularization
